Structure: ABar
Species: Caenorhabditis elegans
Database: WormBase anatomy annotations
Description: embryonic cell
Identifier: WBbt:0006411
Parent terms: is a embryonic cell

Genes expressed here (13):
- apx-1 (Anterior pharynx in excess protein 1;Delta-like protein;EGF-like domain-containing protein): WBPaper00002479
- ftt-2 (14-3-3 domain-containing protein;14-3-3-like protein 2): WBPaper00002793
- gld-1 (Female germline-specific tumor suppressor gld-1): WBPaper00002610
- glp-1 (glp-1/Notch intracellular domain): WBPaper00001941
- hcp-3 (Histone H3-like centromeric protein hcp-3): uncertain, WBPaper00005281
- inx-3 (Innexin-3): WBPaper00005835
- mes-3 (Polycomb protein mes-3): WBPaper00005019
- mrg-1 (Mortality factor related protein 1): WBPaper00028985
- nhr-2 (Nuclear hormone receptor family member nhr-2): WBPaper00002779
- plp-1 (Transcriptional activator plp-1): WBPaper00032400
- scc-1 (Sister chromatid cohesion protein 1): WBPaper00005937
- sdn-1 (Syndecan;putative syndecan): WBPaper00045926
- sun-1 (Sun domain-containing protein 1): WBPaper00006526
